GO term: cellular response to estradiol stimulus
Species: Xenopus tropicalis
Database: Gene Ontology annotations
Description: Any process that results in a change in state or activity of a cell (in terms of movement, secretion, enzyme production, gene expression, etc.) as a result of stimulus by estradiol, a C18 steroid hormone hydroxylated at C3 and C17 that acts as a potent estrogen.
Identifier: GO:0071392
Synonyms: cellular response to E2 stimulus
Parent terms: is a response to estradiol; is a cellular response to lipid; is a cellular response to oxygen-containing compound
Aspect: biological process
Evidence codes: IBA biological aspect of ancestor; IEA electronic annotation

Genes annotated directly (5):
- nrip1 (nuclear receptor interacting protein 1): involved in, IBA
- sstr2 (somatostatin receptor 2): involved in, IBA
- gper1 (G protein-coupled estrogen receptor 1): acts upstream of or within, IEA | involved in, IBA
- sstr1 (somatostatin receptor 1): involved in, IBA
- esr2 (estrogen receptor 2): acts upstream of or within, IEA
